mequitazine
Homo sapiens, Probes & Drugs

Targets (27):
- ADORA3 (adenosine A3 receptor): biochemical pActivity 4.6
- ADRA1A (adrenoceptor alpha 1A): cellular pActivity 6.46
- ADRA2A (adrenoceptor alpha 2A): cellular pActivity 5.0
- ADRA2B (adrenoceptor alpha 2B): biochemical pActivity 5.8
- ADRA2C (adrenoceptor alpha 2C): biochemical pActivity 4.86
- CHRM1 (cholinergic receptor muscarinic 1): biochemical pActivity 7.58
- CHRM2 (cholinergic receptor muscarinic 2): cellular pActivity 7.17
- CHRM3 (cholinergic receptor muscarinic 3): biochemical pActivity 7.06
- CHRNA4 (cholinergic receptor nicotinic alpha 4 subunit): biochemical pActivity 5.01
- DRD1 (dopamine receptor D1): cellular pActivity 4.77
- DRD2 (dopamine receptor D2): biochemical pActivity 5.07
- DRD3 (dopamine receptor D3): biochemical pActivity 4.92
- EGFR (epidermal growth factor receptor): biochemical pActivity 5.42
- HRH1 (histamine receptor H1): antagonist; biochemical pActivity 7.8; drug target
- HTR1A (5-hydroxytryptamine receptor 1A): cellular pActivity 4.82
- HTR2A (5-hydroxytryptamine receptor 2A): cellular pActivity 5.42
- HTR2B (5-hydroxytryptamine receptor 2B): cellular pActivity 5.51
- HTR3A (5-hydroxytryptamine receptor 3A): biochemical pActivity 5.11
- KCNH2 (potassium voltage-gated channel subfamily H member 2): biochemical pActivity 5.77
- MAPT (microtubule associated protein tau): biochemical pActivity 4.65
- NPSR1 (neuropeptide S receptor 1): biochemical pActivity 4.9
- REP: biochemical pActivity 5.14
- RORC (RAR related orphan receptor C): biochemical pActivity 4.72
- SLC6A2 (solute carrier family 6 member 2): biochemical pActivity 6.79
- SLC6A3 (solute carrier family 6 member 3): biochemical pActivity 4.76
- SLC6A4 (solute carrier family 6 member 4): biochemical pActivity 4.64
- TPR (translocated promoter region, nuclear basket protein): biochemical pActivity 4.66
